Organism: Aspergillus nidulans FGSC A4
Source: Gene Ontology annotations
Aspect: biological process
Evidence codes: IBA biological aspect of ancestor

Genes annotated directly (1):
- ANIA_10594 (sorting nexin-3): involved in, IBA

GO term: late endosome to Golgi transport
The directed movement of substances from late endosomes to the Golgi.
Identifier: GO:0034499
Synonyms: prevacuolar endosome to Golgi transport; PVE to Golgi transport
Parent terms: is a retrograde transport, endosome to Golgi; is a Golgi vesicle transport
